melanosome transport
Xenopus tropicalis, Gene Ontology annotations

The directed movement of melanosomes into, out of or within a cell, or between cells, by means of some agent such as a transporter or pore.

Identifier: GO:0032402
Parent terms: is a melanosome localization; is a establishment of melanosome localization; is a pigment granule transport
Aspect: biological process
Evidence codes: IBA biological aspect of ancestor; IEA electronic annotation

Genes annotated directly (5):
- arl6 (ARF like GTPase 6): acts upstream of or within, IEA
- bbs5 (Bardet-Biedl syndrome 5): acts upstream of or within, IEA
- LOC100492396 (melanoregulin): acts upstream of or within, IEA
- mreg (melanoregulin): acts upstream of or within, IEA | involved in, IBA
- rab11a (RAB11A, member RAS oncogene family): involved in, IBA
